Citrobacter freundii: curated Gene Ontology annotations
Source: UniProt-GOA
Evidence codes: EXP inferred from experiment; IDA direct assay; IMP mutant phenotype; IPI physical interaction; ISA sequence alignment; ISS sequence or structural similarity

cell-cell adhesion (biological process, GO:0098609)
- eae (Intimin): involved in, ISS

pentose-phosphate shunt (biological process, GO:0006098)
- gnd (6-phosphogluconate dehydrogenase, decarboxylating): involved in, ISS

response to antibiotic (biological process, GO:0046677)
- ampC (Beta-lactamase): involved in, IMP PMID:21627834

bacterial microcompartment (cellular component, GO:0031469)
- pduV (Propanediol utilization protein PduV): located in, EXP PMID:20417607
- pduC (Propanediol dehydratase large subunit): located in, EXP PMID:18332146; located in, EXP PMID:20417607
- pduP (Propanal dehydrogenase (CoA-propanoylating)): located in, EXP PMID:18332146
- pduD (Propanediol dehydratase medium subunit): located in, EXP PMID:20417607; located in, EXP PMID:18332146
- pduH (Propanediol dehydratase-reactivating factor small subunit): located in, ISS
- pduQ (1-propanol dehydrogenase PduQ): located in, ISS
- pduU (Bacterial microcompartment shell protein PduU): located in, EXP PMID:20417607
- pduA (Bacterial microcompartment shell protein PduA): located in, EXP PMID:20417607; located in, EXP PMID:18332146
- pduL (Phosphate propanoyltransferase): located in, ISS
- pduN (Bacterial microcompartment shell vertex protein PduN): located in, EXP PMID:20417607
- pduG (Propanediol dehydratase-reactivating factor large subunit): located in, ISS
- pduT (Bacterial microcompartment shell protein PduT): located in, EXP PMID:20417607
- pduJ (Bacterial microcompartment shell protein PduJ): located in, EXP PMID:20417607; located in, EXP PMID:18332146
- pduE (Propanediol dehydratase small subunit): located in, EXP PMID:18332146
- pduS (Cobalamin reductase PduS): located in, ISS
- pduM (Bacterial microcompartment assembly protein PduM): located in, ISS
- pduO (Corrinoid adenosyltransferase PduO): located in, EXP PMID:18332146
- pduK (Bacterial microcompartment shell protein PduK): located in, EXP PMID:20417607
- pduB (Bacterial microcompartment shell protein PduB): located in, EXP PMID:20417607; located in, EXP PMID:18332146

cell outer membrane (cellular component, GO:0009279)
- eae: located in, ISS
- ompA (Outer membrane protein A): located in, ISS

cytoplasm (cellular component, GO:0005737)
- araC (Arabinose operon regulatory protein): located in, ISS

plasma membrane (cellular component, GO:0005886)
- lacY (Lactose permease): located in, ISS
- gdx (Guanidinium exporter): located in, EXP PMID:14651958

1,3-propanediol dehydrogenase activity (molecular function, GO:0047516)
- dhaT (1,3-propanediol dehydrogenase): enables, IDA PMID:7721705

ATP hydrolysis activity (molecular function, GO:0016887)
- pduH: enables, ISS
- pduG: enables, ISS

N-acetylmuramoyl-L-alanine amidase activity (molecular function, GO:0008745)
- ampD (1,6-anhydro-N-acetylmuramyl-L-alanine amidase AmpD): enables, IDA PMID:7783625; enables, EXP PMID:14507260

NAD binding (molecular function, GO:0051287)
- gap (Glyceraldehyde-3-phosphate dehydrogenase): enables, ISS

carbohydrate:proton symporter activity (molecular function, GO:0005351)
- lacY: enables, ISA PMID:9232651

glyceraldehyde-3-phosphate dehydrogenase (NAD+) (phosphorylating) activity (molecular function, GO:0004365)
- gap: enables, ISS

glycerol dehydrogenase (NAD+) activity (molecular function, GO:0008888)
- dhaD (Glycerol dehydrogenase): enables, EXP PMID:7635824

molecular adaptor activity (molecular function, GO:0060090)
- caa (Colicin-A): enables, EXP PMID:11851406

peptidoglycan binding (molecular function, GO:0042834)
- eae: enables, ISS

phosphogluconate dehydrogenase (decarboxylating) activity (molecular function, GO:0004616)
- gnd: enables, ISS

protein binding (molecular function, GO:0005515)
- caa: enables, IPI with UniProtKB:P19934 PMID:20433837; enables, IPI with UniProtKB:P19934 PMID:22493500; enables, IPI with UniProtKB:P19934 PMID:11851406

site-specific DNA-methyltransferase (cytosine-N4-specific) activity (molecular function, GO:0015667)
- cfrBIM (Type II methyltransferase M.CfrBI): enables, EXP PMID:8335262

tyrosine phenol-lyase activity (molecular function, GO:0050371)
- tpl (Tyrosine phenol-lyase): enables, IDA PMID:24022778
